Organism: Caenorhabditis elegans
Source: Alliance of Genome Resources curated wild-type expression

Genes expressed here (16):
- nas-31 (Zinc metalloproteinase nas-31): (Nematoda Life Stage, in situ reporter) PMID:20109220
- sma-1 (Spectrin beta chain): (adult Ce, expression assay) PMID:38670103
- inx-13 (Innexin): (Nematoda Life Stage, in situ reporter) PMID:19621339
- nas-11 (Zinc metalloproteinase nas-11): (Nematoda Life Stage, in situ reporter) PMID:20109220
- ced-7 (ABC transporter ced-7;ABC transporter domain-containing protein): (Nematoda Life Stage, immunohistochemistry) PMID:9635425
- unc-9 (Innexin;Innexin unc-9): (Nematoda Life Stage, in situ reporter) PMID:19621339
- igcm-1 (B-cell receptor CD22-like): (Nematoda Life Stage, in situ reporter) PMID:19341471
- ztf-16 (Zinc finger protein ztf-16): (Nematoda Life Stage, in situ reporter) PMID:22298710
- unc-73 (CRAL-TRIO domain-containing protein;DH domain-containing protein;Rho guanine nucleotide exchange factor 26;Triple functional domain protein): (Nematoda Life Stage, in situ reporter) PMID:9529254
- daf-6 (SSD domain-containing protein): (Nematoda Life Stage, in situ reporter) PMID:15935778
- inx-9 (Innexin): (Nematoda Life Stage, in situ reporter) PMID:19621339
- cog-1 (Homeobox domain-containing protein): (Nematoda Life Stage, in situ reporter) PMID:12482710
- toh-1 (Zinc metalloproteinase nas-26): (Nematoda Life Stage, in situ reporter) PMID:20109220
- trak-1 (HAP1 N-terminal domain-containing protein): (Nematoda Life Stage, in situ reporter) PMID:18592415
- daf-14 (Smad-related protein daf-14): (Nematoda Life Stage, in situ reporter) PMID:10625546
- unc-71 (Disintegrin and metalloproteinase domain-containing protein unc-71): (Nematoda Life Stage, immunohistochemistry) PMID:8970152

Structure: PHshR
Phasmid sheath
Identifier: WBbt:0004114
Parent terms: is a phasmid sheath cell; part of phasmid right sensillum; part of lumbar ganglion right
